Organism: Rattus norvegicus
Source: Gene Ontology annotations
Aspect: biological process
Evidence codes: IBA biological aspect of ancestor; IEA electronic annotation; IMP mutant phenotype; ISO sequence orthology; ISS sequence or structural similarity

Genes annotated directly (9):
- Abca12 (ATP binding cassette subfamily A member 12): acts upstream of or within, ISO | involved in, ISO
- Alox12b (arachidonate 12-lipoxygenase, 12R type): involved in, ISS; ISO
- Aloxe3 (arachidonate epidermal lipoxygenase 3): acts upstream of or within, ISO | involved in, ISS; ISO
- ENSRNOG00000064129: involved in, IBA
- ENSRNOG00000064486: involved in, IBA
- Flg (filaggrin): acts upstream of or within, ISO | involved in, ISO
- Gba1 (glucosylceramidase beta 1): involved in, IMP PMID:9101438
- Il18 (interleukin 18): involved in, ISS; ISO
- Tmem79 (transmembrane protein 79): acts upstream of or within, ISO | involved in, ISS; IEA; ISO

Genes annotated directly: acts upstream of or within, ISO (13):
- Casp14 (caspase 14)
- Cdh1 (cadherin 1)
- Cyp26b1 (cytochrome P450, family 26, subfamily b, polypeptide 1)
- Dmkn (dermokine)
- Gak (cyclin G associated kinase)
- Grhl1 (grainyhead-like transcription factor 1)
- Kprp (keratinocyte proline-rich protein)
- Krt1 (keratin 1)
- Srf (serum response factor)
- Stard7 (StAR-related lipid transfer domain containing 7)
- Tmprss11f (transmembrane serine protease 11F)
- Tmprss13 (transmembrane serine protease 13)
- Znf750 (zinc finger protein 750)

Genes annotated directly: involved in, ISS; IEA; ISO (6):
Alox12, Fa2h, Tp63, Ugcg, Kdf1, Cldn1

Genes annotated directly: involved in, ISO (9):
Ncor1, Sfn, Hdac3, Cysrt1, Krt16, Plec, Grhl3, Elovl1, Pnpla1

Genes annotated directly: involved in, IEA; ISO (7):
Cldn4, Dsc1, Dsg1, Klf4, Lsr, Ncor2, Nfkbiz

GO term: establishment of skin barrier
Establishment of the epithelial barrier, the functional barrier in the skin that limits its permeability.
Identifier: GO:0061436
Parent terms: is a skin epidermis development
